Set: cell cycle slow early emb WBPhenotype:0001119
Species: Caenorhabditis elegans
Database: WormEnrichr library RNAi Phenotypes WormBase 2018
Set type: genes associated with a phenotype

Genes (50):
hcp-2 cyb-3 ran-1 rpn-3 cdk-1 bub-3 rack-1 mcm-7 rfc-1 rpa-1 rnr-2 rnr-1 zyg-11 nud-1 klp-7 npl-4.1 rpb-11 pcn-1 nsun-1 memi-3 san-1 memi-2 plk-1 syf-1 zyg-1
atad-3 puf-11 pri-1 icap-1 sgo-1 dut-1 top-2 memi-1 sds-22 T24C4.5 lrr-1 hcp-1 ZK1127.5 puf-3 eif-4A3 sas-6 pri-2 ify-1 K08E5.1 F33D11.10 apn-1 pygl-1 hel-1 cin-4 npl-4.2
